# BRCA1-RNA polymerase II complex

Organism: Homo sapiens
Source: Harmonizome dataset CORUM Protein Complexes
Set type: protein complex
Association: protein-protein complex associations from curated complexes
Measurement: association by literature curation

Genes (26):
- POLR2I (RNA polymerase II subunit I)
- POLR2H (RNA polymerase II, I and III subunit H)
- BRCA1 (BRCA1 DNA repair associated)
- TBP (TATA-box binding protein)
- POLR2J (RNA polymerase II subunit J)
- GTF2H2 (general transcription factor IIH subunit 2)
- GTF2H1 (general transcription factor IIH subunit 1)
- POLR2C (RNA polymerase II subunit C)
- GTF2H3 (general transcription factor IIH subunit 3)
- POLR2B (RNA polymerase II subunit B)
- GTF2F2 (general transcription factor IIF subunit 2)
- POLR2D (RNA polymerase II subunit D)
- POLR2A (RNA polymerase II subunit A)
- POLR2E (RNA polymerase II, I and III subunit E)
- POLR2L (RNA polymerase II, I and III subunit L)
- GTF2H4 (general transcription factor IIH subunit 4)
- POLR2G (RNA polymerase II subunit G)
- GTF2E1 (general transcription factor IIE subunit 1)
- MED21 (mediator complex subunit 21)
- ERCC3 (ERCC excision repair 3, TFIIH core complex helicase subunit)
- GTF2B (general transcription factor IIB)
- POLR2F (RNA polymerase II, I and III subunit F)
- POLR2K (RNA polymerase II, I and III subunit K)
- ERCC2 (ERCC excision repair 2, TFIIH core complex helicase subunit)
- GTF2E2 (general transcription factor IIE subunit 2)
- GTF2F1 (general transcription factor IIF subunit 1)

Link: http://mips.helmholtz-muenchen.de/genre/proj/corum/complexdetails.html?id=2825
